Organism: Homo sapiens
Source: ChEA3 tissue library, brain
Content: genes co-expressed with the factor in samples of this tissue

Co-expressed genes (300):
RPL17-C18orf32 PDCD5 RPL36 TMA7 SNRPD1 ZNF90 RPL38 SNRPF AC018738.2 MRPS17P3 OR5T1 RP5-964H19.4 CYP2C59P AC005794.1 RP11-289E15.1 OR10AK1P RP11-557C9.3 TUBBP11 RP11-468N14.8 RP11-110F24.1 HPRT1P3 DNAAF11P1 DNAJC19P3 IGHVIII-5-1 RP11-168J5.2
RP11-275O4.4 CH17-212P11.6 PGBD4P5 RP1-90J4.2 TRAV15 RPS29P25 RP11-468N14.1 IGHV7-27 OR5J7P RP11-1O2.2 B4GALNT2P1 RP11-419N10.6 AL591704.9 RPL37P21 RP11-375D13.1 OR7G15P RP5-1004I9.2 RP1-197J16.2 RP11-716D19.1 IGHV3-50 RP11-429G17.2 IGHVII-67-1 AC114755.2 BNIP3P2 BRK1P2
IGHV1-68 RP11-313I2.8 TRAPPC2P7 CH17-184J24.3 CH17-184J24.4 CH17-220P3.1 CH17-220P3.2 CH17-220P3.3 IGKV2-4 IGHVIII-11-1 RP11-468N14.4 IGKV3-31 AC015818.6 RP11-100N3.2 RP11-443C10.3 KRT18P53 AC005042.1 AC006499.9 AC008622.1 AC010518.2 AC011380.1 AC012363.1 AC016734.1 AC022210.1 AC026449.1
AC055866.1 AC063956.1 AC063956.2 AC069499.1 AC073130.2 AC098784.1 AC104581.1 AC105009.1 AL135842.1 AL138751.1 AL158839.1 AL162426.1 AL356135.1 AP001888.1 CH17-184J24.5 CR759815.1 CR847794.1 CT476828.15 CT476828.7 CT476828.8 GU182339.12 GU182339.6 GU182343.5 GU182347.12 GU182352.6
GU182354.3 GU182354.5 GU182358.3 IGHD1-1 IGHD1-14 IGHD1-20 IGHD1-26 IGHD1-7 IGHD1OR15-1A IGHD1OR15-1B IGHD2-15 IGHD2-2 IGHD2-21 IGHD2-8 IGHD3-16 IGHD3-22 IGHD3-3 IGHD3-9 IGHD4-11 IGHD4-17 IGHD4-23 IGHD4-4 IGHD4OR15-4A IGHD4OR15-4B IGHD5-12
IGHD5-18 IGHD5-24 IGHD5-5 IGHD5OR15-5A IGHD5OR15-5B IGHD6-13 IGHD6-19 IGHD6-25 IGHD6-6 IGHD7-27 IGHVIII-22-2 MICG NMTRS-TGA3-1 RP1-66C13.2 RP11-145M9.2 RP11-157B13.10 RP11-324E6.8 RP11-467N20.8 RP4-655C5.7 RP6-166C19.18 RP6-166C19.23 TEX28P1 TEX28P2 TRBD1 TRDD1
TRDD2 TRDD3 USP9YP24 VN1R105P WI2-1043J20.1 XXBAC-BCX105G6.11 ZNF736P12Y IGHD2OR15-2A IGHD2OR15-2B GU182353.5 GU182355.5 IGLV3-30 IGHJ1P RP11-1437A8.2 TSPY16P GU182360.3 CTD-3216D2.4 ELOCP12 ELOCP6 RP11-395E19.5 IGHVIII-76-1 RP11-586K12.7 AC018902.1 RP11-453N3.7 IGKV7-3
AL049872.1 RFPL4AP7 AB019438.66 REXO1L9P RP11-79J24.1 TRBJ2-1 TSPY21P MTND4LP31 RP11-564H18.1 IGKV2-36 AC007322.5 RP5-1021I20.7 RP11-413N13.1 RP11-468N14.3 TSPY18P TSPY19P TRAPPC2P5 ELOCP35 RP11-552E4.4 RP11-651H2.1 RP11-434J24.3 MTND1P1 IGHV1-14 IGLV3-17 RP11-586K12.5
IGLJ4 IGHV3-65 AC009121.1 RP11-163I18.2 IGHVIII-67-2 AF196972.10 SPRR2C ZYXP1 RP11-790L1.3 LCE3B CTD-2054H24.1 AC010518.3 IGHJ2P RP6-166C19.17 RP6-166C19.20 RP11-147B8.3 RP11-373F14.1 ELOCP13 GS1-388B5.8 AC138472.4 IGHVIII-26-1 RP11-536C10.2 GU182338.2 OR8I4P RP11-790I12.4
IGHVIII-67-3 RP11-390C19.1 RP11-56L13.6 RP11-536C10.15 RP11-467N20.11 LL22NC03-102D1.16 MTND2P3 RP11-417P24.1 RP11-646E18.3 AC078974.2 RP11-323K10.1 IGHD3OR15-3A IGHD3OR15-3B SNRPGP7 IGKV2D-36 RP11-408E5.8 RP3-433G13.1 RP11-75A5.1 CDY2B IGKV2-18 IGHVII-65-1 AC137675.1 DASS-397D15.5 IGHVIII-25-1 IGHD3-10
IGKV3D-31 HSFY7P HSFY8P DUX4L1 DUX4L2 DUX4L3 DUX4L5 DUX4L6 CH17-60O17.6 ZNF736P4Y RP4-655L22.5 RP11-726G23.6 AC126407.1 RP11-736K12.1 KRTAP9-10P ELOCP10 ELOCP34 CT47A6 PHKG1P4 RP6-166C19.22 GU182357.5 HSFY6P IGHJ3P IGHV1OR16-2 CT476828.1
CT476828.10 CT476828.12 CT476828.13 CT476828.14 CT476828.16 CT476828.17 CT476828.18 CT476828.19 CT476828.2 CT476828.23 CT476828.24 CT476828.25 CT476828.3 CT476828.4 CT476828.6 CT476828.9 IGHV3-54 RP11-405P11.1 RPL7AP13 RP5-1193P9.2 RP11-19P22.3 RP1-43O17.2 CT47A10 CT47A2 CT47A3

Transcription factor: ZNF576 (zinc finger protein 576)
